Organism: Homo sapiens
Source: miEAA, miRWalk Organs mature

microRNAs (7):
hsa-miR-148a-3p, hsa-miR-34b-3p, hsa-miR-101-3p, hsa-miR-34c-5p, hsa-miR-34a-5p, hsa-miR-21-5p, hsa-miR-16-2-3p

microRNA set: Lymph Nodes
